# heme binding

Organism: Caenorhabditis elegans
Source: Gene Ontology annotations
Aspect: molecular function
Evidence codes: IBA biological aspect of ancestor; IC inferred by curator; IDA direct assay; IEA electronic annotation; ISS sequence or structural similarity

Binding to a heme, a compound composed of iron complexed in a porphyrin (tetrapyrrole) ring.

Genes annotated directly (9):
- bli-3 (Dual oxidase 1): enables, IDA PMID:19460756; IEA
- sdhd-1 (Putative succinate dehydrogenase): enables, ISS; IBA
- hrg-3 (Heme Responsive Gene): enables, IDA PMID:21620137
- mev-1 (Succinate dehydrogenase cytochrome b560 subunit, mitochondrial): enables, ISS; ISS PMID:9716135
- hrg-1 (Heme transporter hrg-1): enables, IDA PMID:18418376; IBA
- hrg-4 (Heme transporter hrg-4): enables, IDA PMID:18418376; IBA
- cyc-2.1 (Cytochrome c 2.1): enables, IC PMID:2173902; IEA
- hrg-2 (GST C-terminal domain-containing protein): enables, IDA PMID:22303006
- glb-6 (Globin-like protein 6): enables, IDA PMID:20518498; IEA

Genes annotated directly: enables, IEA (93):
- B0361.4 (globin)
- C46A5.4 (Peroxidase)
- ctc-1
- cyc-1 (Cytochrome c domain-containing protein)
- cyc-2.2 (putative cytochrome c 2.2)
- cyp-13A1 (Putative cytochrome P450 CYP13A1)
- cyp-13A10 (Putative cytochrome P450 CYP13A10)
- cyp-13A11 (Cytochrome P450)
- cyp-13A12 (Cytochrome P450)
- cyp-13A2 (Putative cytochrome P450 CYP13A2)
- cyp-13A3 (Putative cytochrome P450 CYP13A3)
- cyp-13A4 (Putative cytochrome P450 CYP13A4)
- cyp-13A5 (Putative cytochrome P450 CYP13A5)
- cyp-13A6 (Putative cytochrome P450 CYP13A6)
- cyp-13A7 (Putative cytochrome P450 CYP13A7)
- cyp-13A8 (Putative cytochrome P450 CYP13A8)
- cyp-13B1 (Putative cytochrome P450 cyp-13B1)
- cyp-13B2 (Cytochrome P450)
- cyp-14A1 (CYtochrome P450 family)
- cyp-14A2 (CYtochrome P450 family)
- cyp-14A3 (CYtochrome P450 family)
- cyp-14A4 (CYtochrome P450 family)
- cyp-14A5 (CYtochrome P450 family)
- cyp-25A1 (Cytochrome P450)
- cyp-25A2 (Cytochrome P450)
- cyp-25A3 (Cytochrome P450)
- cyp-25A4 (Cytochrome P450)
- cyp-25A6 (CYtochrome P450 family)
- cyp-29A2 (Cytochrome P450)
- cyp-29A3 (Cytochrome P450)
- cyp-29A4 (Cytochrome P450)
- cyp-31A2 (CYtochrome P450 family)
- cyp-31A3 (CYtochrome P450 family)
- cyp-31A5 (CYtochrome P450 family)
- cyp-32A1 (Cytochrome P450)
- cyp-32B1 (Cytochrome P450 4c3)
- cyp-37A1 (CYtochrome P450 family)
- cyp-37B1 (Cytochrome P450)
- cyp-42A1 (Cytochrome P450 4V2)
- cyp-43A1 (Cytochrome P450)
- cyp-44A1 (putative cytochrome P450 CYP44)
- duox-2 (NAD(P)H oxidase (H2O2-forming))
- gcy-31 (Soluble guanylate cyclase gcy-31;guanylate cyclase)
- gcy-32 (Soluble guanylate cyclase gcy-32)
- gcy-33 (Soluble guanylate cyclase gcy-33;guanylate cyclase)
- gcy-34 (Soluble guanylate cyclase gcy-34)
- gcy-35 (Guanylate cyclase domain-containing protein;Soluble guanylate cyclase gcy-35)
- gcy-36 (Soluble guanylate cyclase gcy-36)
- gcy-37 (Soluble guanylate cyclase gcy-37)
- glb-1 (Globin-like protein)
- glb-10 (Globin domain-containing protein)
- glb-11 (GLoBin related)
- glb-12 (GLOBIN domain-containing protein)
- glb-13 (Globin-related protein glb-13)
- glb-15 (Globin family profile domain-containing protein)
- glb-16 (GLOBIN domain-containing protein)
- glb-17 (Globin domain-containing protein)
- glb-18 (Globin domain-containing protein)
- glb-19 (Globin domain-containing protein)
- glb-2 (GLOBIN domain-containing protein)
- glb-20 (GLOBIN domain-containing protein)
- glb-21 (Globin domain-containing protein)
- glb-22 (GLOBIN domain-containing protein;Globin domain-containing protein)
- glb-23 (Globin domain-containing protein)
- glb-24 (Globin domain-containing protein)
- glb-25 (Globin domain-containing protein)
- glb-26 (Globin-like protein 26)
- glb-27 (Globin domain-containing protein)
- glb-28 (Globin domain-containing protein)
- glb-29 (Globin domain-containing protein)
- glb-3 (Globin domain-containing protein)
- glb-30 (Globin domain-containing protein)
- glb-31 (Globin domain-containing protein)
- glb-32 (Globin domain-containing protein)
- glb-33 (G-protein coupled receptors family 1 profile domain-containing protein)
- glb-34 (Globin domain-containing protein)
- glb-4 (GLOBIN domain-containing protein)
- glb-5 (Globin domain-containing protein)
- glb-7 (Globin domain-containing protein)
- glb-8 (Globin domain-containing protein)
- glb-9 (Globin domain-containing protein;Globin-like protein 9)
- hpx-2 (Heme peroxidase 2 light chain)
- K10B4.1 (Peroxidase)
- mlt-7 (Peroxidase mlt-7 light chain)
- pash-1 (DRBM domain-containing protein)
- pxn-1 (Peroxidasin homolog pxn-1)
- pxn-2 (Peroxidasin homolog pxn-2)
- R08F11.7 (Peroxidase)
- skpo-1 (Peroxidase skpo-1)
- skpo-2 (peroxidase)
- skpo-3 (peroxidase)
- T06D8.10 (Peroxidase)
- T19C4.5 (GLOBIN domain-containing protein)

Genes annotated directly: enables, IEA; IBA (49):
cyp-33E3, cyp-34A6, cyp-35A5, cyp-33D3, cyp-34A2, ctl-1, cyp-35C1, tdo-2, cyp-35B1, cyp-33E2, cyp-33E1, cyp-33C3, ctl-3, cyp-33C1, cyp-35B2, cyp-35D1, dach-1, cyp-35A2, cytb-5.1, cyp-23A1, cyp-34A8, cyp-35A1, cyp-34A10, glb-14, cyp-33C11,
ctl-2, cytb-5.2, cyp-33D1, cyp-35A3, cyp-33C6, cyp-33C4, cyp-34A7, cyp-36A1, cyp-33C2, cyp-35B3, cyp-33C5, cyp-33B1, daf-9, cyp-35A4, cyp-33C8, cyp-33A1, cyp-33C7, suox-1, cyp-33C9, cyp-33C12, cyp-34A1, cyp-34A5, cyp-34A9, Y52B11A.3

Genes annotated directly: enables, IBA (5):
- hrg-5 (Heme transporter hrg-5)
- C09D4.1 (putative MFS-type transporter C09D4.1)
- hrg-6 (Heme transporter hrg-6)
- F58B4.2 (Cytochrome b5 heme-binding domain-containing protein)
- hmt-1 (Heavy metal tolerance factor 1)

Shown not to apply (1):
- cbs-1 (Cystathionine beta-synthase cbs-1): enables, IDA PMID:22240119

Identifier: GO:0020037
Synonyms: haem binding
Parent terms: is a tetrapyrrole binding
